Organism: Homo sapiens
Source: Harmonizome dataset GeneRIF Biological Term Annotations
Set type: biological term
Association: gene-biological term associations from literature-supported statements describing functions of genes
Measurement: association by literature curation

Genes (17):
- CTLA4 (cytotoxic T-lymphocyte associated protein 4)
- DCX (doublecortin)
- F2 (coagulation factor II, thrombin)
- F3 (coagulation factor III, tissue factor)
- F5 (coagulation factor V)
- GJA1 (gap junction protein alpha 1)
- GLA (galactosidase alpha)
- ITGA2B (integrin subunit alpha 2b)
- ITGB3 (integrin subunit beta 3)
- KRT8 (keratin 8)
- MTOR (mechanistic target of rapamycin kinase)
- NPPB (natriuretic peptide B)
- PLA2G4A (phospholipase A2 group IVA)
- POSTN (periostin)
- SCN1A (sodium voltage-gated channel alpha subunit 1)
- STXBP1 (syntaxin binding protein 1)
- TNC (tenascin C)

Set: cryptogenic
